Curated Gene Ontology annotations of one organism
Evidence codes: ISS sequence or structural similarity

mitochondrial inner membrane (cellular component, GO:0005743)
- MT-CYB (Cytochrome b): located in, ISS

Organism: Pseudois nayaur
